2-Chloroadenosine
Homo sapiens, DSigDB

Evidence: text mining of abstracts

Genes named with it (1):
- SLC29A1 (solute carrier family 29 member 1 (Augustine blood group)): PMID 22837314, 22837314, 21791574, 21791574, 24163005
